Organism: Danio rerio
Source: Gene Ontology annotations
Aspect: biological process
Evidence codes: IBA biological aspect of ancestor

Genes annotated directly (2):
- etaa1b (ETAA1 activator of ATR kinase b): involved in, IBA
- wdr76 (WD repeat domain 76): involved in, IBA

GO term: regulation of DNA damage checkpoint
Any process that modulates the frequency, rate or extent of a DNA damage checkpoint.
Identifier: GO:2000001
Parent terms: is a regulation of cellular response to stress; is a regulation of cell cycle checkpoint
Regulates: regulates DNA damage checkpoint signaling
